Organism: Homo sapiens
Source: Probes & Drugs

Targets (6):
- GABRA2 (gamma-aminobutyric acid type A receptor subunit alpha2): inverse agonist, mixed; biochemical pActivity 10.1
- GABRA6 (gamma-aminobutyric acid type A receptor subunit alpha6): inverse agonist, mixed; biochemical pActivity 7.46
- GABRA5 (gamma-aminobutyric acid type A receptor subunit alpha5): inverse agonist, mixed; biochemical pActivity 9.6
- GABRA4 (gamma-aminobutyric acid type A receptor subunit alpha4): mixed; biochemical pActivity 7.92
- GABRA1 (gamma-aminobutyric acid type A receptor subunit alpha1): inverse agonist, mixed; biochemical pActivity 10.3
- GABRA3 (gamma-aminobutyric acid type A receptor subunit alpha3): inverse agonist, mixed; biochemical pActivity 9.92

Compound: CGS-8216
